Lung A-549 BTO:0000018 P001906
Homo sapiens, Enrichr library ProteomicsDB 2020

Set type: proteins with high abundance in a cell line or tissue by mass spectrometry
Resource: https://www.proteomicsdb.org/

Genes (360):
PEX13, FER1L4, TMEM223, ECI1, RDX, SLC25A11, SPRYD7, MFN1, GCLM, AGAP2, METTL1, LACTB2, SLC67A1, RHOB, TMPO, ITGB8, DDX1, NDEL1, HSPD1, RAB10, RRAS, MSRB2, ALDH3A1, VPS35, TMED9,
RAB21, PTMS, RETSAT, CES1, AGPS, CASZ1, TMEM245, EPHX1, ENDOG, SYNJ2BP, G6PD, ACAD10, UBA2, RAP1GAP, C8orf82, NRCAM, KPNB1, MCU, TMX1, CRIP2, ME1, LTA4H, CHP1, POLI, SLC25A13,
CRAT, XRCC6, NT5E, AKR1C2, ARHGAP39, ETFB, WASL, GNG10, RASAL1, HADHA, MPDU1, TMEM214, EZR, NOMO2, LIN7C, C5, CBFA2T2, ACADVL, ABCC3, PLXNA2, EVI5, ABCC1, CD44, SYNE1, TUSC3,
KDM6A, S100A10, GFM1, PICALM, HSD17B8, TIMM50, KRT18, FUBP1, MYO19, COL7A1, SLC12A2, TRAP1, GMPS, ATPAF2, LAMA5, DENND1A, DARS2, FCER1G, GPD2, PVR, GNAI1, RAB5C, MAVS, BASP1, ACTR6,
KYNU, ALDH3A2, PNPT1, PSME3, LYST, TRAM1, ARL6IP1, TBX3, SPR, SNX14, CEACAM6, MYOF, LMTK2, FKBP9, TSPAN15, DIABLO, KHSRP, MTMR10, ADAM10, RTN1, APMAP, GAA, ANXA2, COX11, AKR1D1,
MYO1C, ITGA3, PAK4, FUT8, LRPPRC, GTF2IRD1, FLNB, NAT14, PGD, SPATA20, FASTKD2, BARD1, GLG1, ARSL, ITGB1, NAGLU, SCO1, CSPP1, KIFC3, SRPRB, FNTB, STIP1, SIK2, CAPN1, ETHE1,
GCLC, CPAP, DERL2, EGFR, DNAJC10, CPD, TPPP, NUBPL, CNTN1, NQO1, CPS1, HSP90AA1, DNM1, NHERF2, IPO4, TRIM47, POP1, GALNT4, CMC1, TMED7, TIMM22, ALDH1A1, GSR, SLC3A2, PPP1R14A,
ALAS1, DTYMK, ACSL3, UGDH, ATP10D, ABCA13, TPI1, MAPK15, TPCN1, KRT79, NDUFS1, SIRT3, TSPAN10, DHRSX, USP39, HIGD1A, HSD17B10, RGL2, ADAT1, SELENOI, COX5A, TACO1, POSTN, TTC21B, FAAP100,
SLC7A5, FAM177A1, TRIM16, MARCHF5, AHDC1, HSD17B11, AGR2, DHX40, BLM, BCAM, TNFAIP2, EPC1, NACA, PTPN9, REST, XRCC5, IGFBP4, NLN, FAM3A, GLCE, HSP90B1, FBXO21, FYCO1, YWHAQ, EHD2,
CCDC91, TPPP3, TSPAN4, RAB34, NUCB1, RPS6KC1, CKAP4, CBR3, PRDX3, NELFB, ECHS1, NHLRC2, RHOT2, RAB2A, TKT, HPGD, CROCC, HMGB3, SFT2D3, PIGS, ZNF292, ALDH3B1, CBR1, ELOVL1, PLS3,
SENP6, HSPA9, FER, AK3, SLC25A5, AKR1B10, GFM2, LETM1, PCYOX1, SLC1A5, NPTN, HKDC1, PDIA4, MLEC, POR, UBE2V1, SLC7A11, TNRC18, PRKDC, MANSC1, CLPTM1, ATRN, RPN1, BCOR, NUDT21,
ATP2B1, PIGT, SRXN1, PRKCA, EIF2B5, ASPH, SENP8, KCTD15, PKD2, CANX, SLC25A6, NIPSNAP2, RPN2, PDCD5, SEC23A, TGM2, STARD13, NEFM, PHF12, LARP6, CLPX, GOSR1, FUCA1, EPDR1, SREBF2,
GOLT1B, ANXA4, EMP3, USP40, VDAC3, TOMM70, RNPEP, NRP1, IL18, ACTN4, PDE12, SLC25A3, LATS1, TNRC6C, PMS1, SPIRE1, PHF21A, PGRMC2, KATNAL2, ATIC, ATP2A2, NARF, GALNT10, VPS13D, CISD3,
HACD3, FBXO11, HTATIP2, TSPAN13, SLC27A2, SYNGR2, ITIH1, TRERF1, TM4SF1, MGST1, ZBTB2, MSH5, VDAC1, MRPL44, MT-CO2, ITFG1, RTN3, RAP2C, HDAC4, SLC25A35, AIFM1, UBXN4, HSPA8, PLP2, HSPA2,
C9orf43, PAFAH1B3, PCNA, ANXA13, PPM1G, ACLY, COX5B, DSTN, CAPN2, TMEM65
